Organism: Homo sapiens
Source: DSigDB
Evidence: text mining of abstracts

Genes named with it (108):
- AATF (apoptosis antagonizing transcription factor): PMID 20206153, 19951706, 22000805, 20535925, 20060023, 22959283
- ABCA1 (ATP binding cassette subfamily A member 1): PMID 23115222, 20484557, 21423211, 19748164, 21333939, 20471811
- ACHE (acetylcholinesterase (Yt blood group)): PMID 20219390, 20388079, 22037292, 23590426, 19951706, 20347302
- ACKR5 (atypical chemokine receptor 5): PMID 20093528, 22244974, 20950664, 19901911, 24252724, 21932846
- ALB (albumin): PMID 22490670, 24125174, 22261280, 22424429, 23170810, 20128033
- ALDH7A1 (aldehyde dehydrogenase 7 family member A1): PMID 22569963, 22489148, 21769646, 23110363, 20933050, 23563483
- APP (amyloid beta precursor protein): PMID 24338370, 22323656, 23691792, 23691792, 24549986, 21162742
- ASRGL1 (asparaginase and isoaspartyl peptidase 1): PMID 22315402, 22367487, 22913202, 20832266, 22160664
- ATP1B1 (ATPase Na+/K+ transporting subunit beta 1): PMID 24383876, 24383876, 22367487, 20838865, 22403862, 22160664
- ATP8A2 (ATPase phospholipid transporting 8A2): PMID 20620046, 22348828, 22429312, 23416529, 20371614, 22250215
- AURKB (aurora kinase B): PMID 22622761, 22250215, 20838863, 20950664, 22886728
- AZIN1 (antizyme inhibitor 1): PMID 20549770, 24595461, 19875159, 24706330, 22246492, 23134827
- BBS9 (Bardet-Biedl syndrome 9): PMID 22244810, 20188890, 22951317, 24714086, 24529403
- BCL2 (BCL2 apoptosis regulator): PMID 24501701, 22301160, 22963837, 21321532, 23485809, 24143228
- BDNF-AS (BDNF antisense RNA): PMID 22305146, 22083044, 21457731, 24783773, 21774947, 22683696
- BHMT2 (betaine--homocysteine S-methyltransferase 2): PMID 22790564, 22138536, 22138536, 22146711, 21964420, 22116453
- C11orf96 (chromosome 11 open reading frame 96): PMID 22281604, 24327347, 21812758, 22445612, 20005724
- CASP3 (caspase 3): PMID 20225233, 23795807, 21567383, 22794784, 24900771, 22301160
- CBL (Cbl proto-oncogene): PMID 22259189, 23497035, 20156580, 23114620, 25010553
- CBS (cystathionine beta-synthase): PMID 21736807, 20797482, 22930479, 23372658, 19737740, 21429654
- CBX8 (chromobox 8): PMID 21144819, 21431398, 20633647, 20512572, 21859811, 22025560
- CD4 (CD4 molecule): PMID 22772471, 21297425, 21855166, 24366083, 23717394
- CHDH (choline dehydrogenase): PMID 20371614, 22387881, 21308979, 22558321, 22558321, 21697299
- CHKA (choline kinase alpha): PMID 20525991, 22038995, 24447408, 22279038, 20478340, 20551061
- CHRNA7 (cholinergic receptor nicotinic alpha 7 subunit): PMID 19925602, 19923442, 24462939, 22094647, 22276424, 23318559
- CSF2 (colony stimulating factor 2): PMID 22714729, 19749224, 19926450, 21872444, 22019491, 20674936
- CSN2 (casein beta): PMID 23275611, 22790564, 22146711, 22790565, 23007063
- CYLD (CYLD lysine 63 deubiquitinase): PMID 23544581, 21962853, 20576353, 24699681, 21256901, 21443178
- CYREN (cell cycle regulator of NHEJ): PMID 21311336, 20461191, 22479330, 21692116, 20927570, 20175134
- DDR2 (discoidin domain receptor tyrosine kinase 2): PMID 21862943, 21648325, 20121060, 20855090, 22038995, 19423614
- DECR1 (2,4-dienoyl-CoA reductase 1): PMID 20107080, 21769646, 22081873, 21850246, 21732915, 24316518
- DES (desmin): PMID 23722327, 21112808, 24814886, 24930496, 24323333, 25037344
- DLD (dihydrolipoamide dehydrogenase): PMID 23175983, 20863721, 23603072, 21859811, 23219887, 24639007
- DSC2 (desmocollin 2): PMID 21565470, 21254941, 21085975, 19945520, 21909280
- EEF1A1 (eukaryotic translation elongation factor 1 alpha 1): PMID 21967734, 22260662, 22281604, 23063960, 24120920, 21719699
- EFEMP2 (EGF-like fibulin extracellular matrix protein 2): PMID 22269149, 23085348, 24327347, 23332863, 24243812
- EGFR (epidermal growth factor receptor): PMID 21109080, 20660988, 20410429, 21501640, 21740967, 21822308
- EHMT2 (euchromatic histone lysine methyltransferase 2): PMID 19752176, 19752176, 23413810, 22483275, 22483275
- EPHB2 (EPH receptor B2): PMID 20525991, 21693622, 19748164, 20471811, 21403387
- ESR1 (estrogen receptor 1): PMID 23725994, 21059658, 22213087, 20410429, 24556997, 22279038
- F9 (coagulation factor IX): PMID 20099851, 20660988, 20008134, 24059296, 20532386, 20226876
- FLVCR1 (FLVCR choline and heme transporter 1): PMID 21045780, 24205180, 23583735, 20101607, 24783512
- GCG (glucagon): PMID 22576254, 22778916, 22075777, 22075777, 22075777, 21429726
- GCH1 (GTP cyclohydrolase 1): PMID 23357541, 24605774, 21075155, 21696423, 21316313, 24337689
- GCK (glucokinase): PMID 23769269, 20615624, 20306038, 23486334, 22402821, 20800404
- GFAP (glial fibrillary acidic protein): PMID 23830908, 21840511, 23674184, 22729482, 24091461
- GINS1 (GINS complex subunit 1): PMID 23816424, 23497035, 23850676, 22886728, 23562839, 25010553
- GPX1 (glutathione peroxidase 1): PMID 21659345, 22198288, 20451590, 22301160, 24751923, 21976812
- HBB (hemoglobin subunit beta): PMID 24586467, 20864460, 23528616, 23666764, 21118570, 22375541
- HK1 (hexokinase 1): PMID 23692895, 24281000, 24671709, 24671709, 25084455, 19737740
- HPD (4-hydroxyphenylpyruvate dioxygenase): PMID 23154041, 22714268, 21070858, 24498237, 23462381, 19801371
- HSD11B1 (hydroxysteroid 11-beta dehydrogenase 1): PMID 24406106, 22836514, 22488632, 21741463, 21429726, 23981691
- HSD17B6 (hydroxysteroid 17-beta dehydrogenase 6): PMID 21748361, 23203056, 22843071, 20163155, 23578136, 23227809
- IDH2 (isocitrate dehydrogenase (NADP(+)) 2): PMID 22015945, 21289278, 21289278, 21289278, 22729482
- IL10 (interleukin 10): PMID 22259189, 22527995, 24905385, 24079288, 23774323, 20509914
- IL6 (interleukin 6): PMID 22221492, 21513770, 21513770, 22121808, 22121808, 22614112
- INS (insulin): PMID 20394813, 20040764, 22550068, 22576254, 21106931, 21303933
- ISYNA1 (inositol-3-phosphate synthase 1): PMID 20935143, 21136082, 22543816, 20972264, 22913202
- LDHA (lactate dehydrogenase A): PMID 21373840, 21776672, 22505713, 22569793, 20377251, 22575522
- LYZ (lysozyme): PMID 23722327, 21533652, 22089924, 22292052, 23959317, 20400948
- MADD (MAP kinase activating death domain): PMID 21769692, 24132975, 21059658, 20534746, 20699392, 22387881
- MAPK3 (mitogen-activated protein kinase 3): PMID 21620875, 23504974, 19748164, 22226506, 22226506, 20149374
- MAS1 (MAS1 proto-oncogene, G protein-coupled receptor): PMID 20809888, 22686859, 19650073, 24064967, 24342968, 21080935
- MPO (myeloperoxidase): PMID 21966671, 20023308, 24325984, 23153113, 20398641, 22424429
- MTHFD1 (methylenetetrahydrofolate dehydrogenase, cyclohydrolase and formyltetrahydrofolate synthetase 1): PMID 21270363, 22378735, 23190757, 19737740, 21429654
- MTHFR (methylenetetrahydrofolate reductase): PMID 21123458, 20220206, 20164309, 20534746, 21462116, 22259189
- MTR (5-methyltetrahydrofolate-homocysteine methyltransferase): PMID 22479330, 21847666, 23279736, 24984830, 20652023, 23279326
- MTRR (5-methyltetrahydrofolate-homocysteine methyltransferase reductase): PMID 24800750, 24368279, 23372658, 19737740, 21429654
- NGF (nerve growth factor): PMID 23540942, 21736954, 21457731, 23682324, 21145918, 20633629
- OPTN (optineurin): PMID 20178777, 20950664, 23114620, 20532386, 24915096, 22146060
- PCNA (proliferating cell nuclear antigen): PMID 22956150, 20156580, 21041019, 20943461, 20954081
- PGR (progesterone receptor): PMID 23725994, 22213087, 20051955, 23272149, 20716336, 21901819
- PHETA1 (PH domain containing endocytic trafficking adaptor 1): PMID 23456887, 24930496, 24488260, 23430565, 21283901, 22724053
- PLA2G1B (phospholipase A2 group IB): PMID 24915638, 23626839, 20946630, 24337743, 23410936
- PLCB4 (phospholipase C beta 4): PMID 23506313, 23506313, 20059737, 23576432, 23347011
- PLD2 (phospholipase D2): PMID 21308979, 22344748, 25036123, 22102906, 24813107, 21085684
- PLXNA3 (plexin A3): PMID 22352408, 21900615, 25033396, 21793074, 23292856, 23524469
- POMC (proopiomelanocortin): PMID 21459102, 22549509, 20138102, 22177013, 23413810, 25021376
- PPARG (peroxisome proliferator activated receptor gamma): PMID 20624989, 20156580, 20435353, 24158109, 20509914
- PPT1 (palmitoyl-protein thioesterase 1): PMID 20600432, 22050417, 20490865, 23220730, 19834717
- PRDX2 (peroxiredoxin 2): PMID 23161032, 22408163, 20869215, 23175650, 21366542, 22753069
- PRKCSH (PRKCSH beta subunit of glucosidase II): PMID 22344748, 23421961, 22102906, 24813107, 21085684, 24556997
- PRRT2 (proline rich transmembrane protein 2): PMID 21070858, 22570503, 21229309, 21266973, 23114620
- REXO1L1P (REXO1 like 1, pseudogene): PMID 24091382, 24751923, 21976812, 23681104, 20633523
- SCARNA5 (small Cajal body-specific RNA 5): PMID 22517495, 23563908, 23993342, 21246138, 21954105, 21954105
- SH2D3C (SH2 domain containing 3C): PMID 22640898, 21233792, 23004566, 23357541, 20510655, 20803480
- SLC17A5 (solute carrier family 17 member 5): PMID 20398952, 24156455, 22569793, 22367487, 22913202, 20832266
- SLC18A3 (solute carrier family 18 member A3): PMID 20170687, 20510655, 21811020, 21521372, 20490865, 23220730
- SLC22A2 (solute carrier family 22 member 2): PMID 23958595, 19886673, 22584475, 22521288, 22513075
- SLC22A3 (solute carrier family 22 member 3): PMID 19886673, 23669640, 22584475, 21605667, 22521288, 22513075
- SLC25A1 (solute carrier family 25 member 1): PMID 21736954, 23578277, 22095799, 21705805, 21041019, 21504799
- SLC25A20 (solute carrier family 25 member 20): PMID 24036349, 22848433, 21103043, 24673342, 22250215, 24004590
- SLC44A1 (solute carrier family 44 member 1): PMID 23506897, 20410607, 22725730, 22483272, 22483272, 21773586
- SLC44A2 (solute carrier family 44 member 2 (CTL2 blood group)): PMID 21517890, 20040764, 23506897, 20410607, 20665236, 20665236
- SLC5A7 (solute carrier family 5 member 7): PMID 20637607, 22483273, 20015153, 20167259, 22016532, 22361880
- SLC7A1 (solute carrier family 7 member 1): PMID 21659345, 22607230, 24091382, 22796350, 20059737, 24751923
- SMG1 (SMG1 nonsense mediated mRNA decay associated PI3K related kinase): PMID 24984830, 23816044, 21542849, 21967734, 22260662, 20392816
- SMPD1 (sphingomyelin phosphodiesterase 1): PMID 24043861, 21923302, 22820437, 21094694, 22511398, 20395294
- SMUG1 (single-strand-selective monofunctional uracil-DNA glycosylase 1): PMID 21679983, 22172394, 22762159, 23231305, 21362516, 21356478
- SOD1 (superoxide dismutase 1): PMID 19242831, 21940617, 21143004, 22121808, 23497035, 21168498
- TAS2R62P (taste 2 receptor member 62, pseudogene): PMID 22406445, 21471639, 22588007, 20561507, 22914588, 21162742
- TCP1 (t-complex 1): PMID 24092230, 24085502, 23183655, 20662904, 20662904, 19737740
- TNF (tumor necrosis factor): PMID 23568851, 20511332, 21169794, 21567383, 23401564, 21521372
- TNFAIP1 (TNF alpha induced protein 1): PMID 23680182, 22585913, 24807641, 23146765, 22124338, 20219967
- TP53 (tumor protein p53): PMID 23953587, 23588242, 21296169, 21296169, 23485809, 22729482
- TRAPPC9 (trafficking protein particle complex subunit 9): PMID 22753087, 22221492, 20512572, 24783773, 23396481, 21955813
- USO1 (USO1 vesicle transport factor): PMID 22941383, 24331847, 23940096, 21256901, 23945194, 19913064
- VIP (vasoactive intestinal peptide): PMID 24203089, 24337689, 22050417, 23220730, 23853005, 20939847

Compound: CHOLINE HYDROXIDE
